Organism: Saccharomyces cerevisiae
Source: YeastEnrichr library PPI Hubs BioGRID 2018
Set type: interaction partners of the named gene

Genes (75):
BOI1, NBP2, PIN3, IML1, YCK1, IGO1, TOR1, SSU72, YHR033W, VAM6, WHI3, PDI1, PKC1, HHF2, YSC84, BFA1, GIS1, YRA1, HHF1, SPC42, RPS17A, MOB1, HSP82, CLN2, CCT4,
NET1, MYO5, RVS167, PPG1, PFK1, PEX13, CCT5, TPD3, ZDS1, ZDS2, IGO2, HOM3, BOI2, VID22, YCK2, CDC6, CCT2, YRR1, MYO3, DHH1, SSB2, PPH21, YEF3, UBP15, NAB2,
CIN1, MMS22, CCT6, CCT3, PPH22, RTS3, GIS2, CDC28, BZZ1, BCK1, BEM1, ATG1, CCT7, SSA1, ESP1, TEF4, PUF3, TCP1, ATG18, GCN2, KSP1, SEA4, RHO1, RPS1B, BBC1

Set: CDC55
